Organism: Rattus norvegicus
Source: miEAA, GO Annotations indirect mature

microRNAs (1):
rno-miR-200a-3p

microRNA set: regulation of nephron tubule epithelial cell differentiation (GO:0072182)
